Organism: Macaca mulatta
Source: Gene Ontology annotations
Aspect: cellular component
Evidence codes: IEA electronic annotation

Genes annotated directly (2):
- SCN11A (sodium voltage-gated channel alpha subunit 11): located in, IEA
- SCN10A (sodium voltage-gated channel alpha subunit 10): located in, IEA

GO term: C-fiber
The axon of a dorsal root ganglion cell that are responsive to pain and temperature. C-fibers are small in diameter (0.2-1.5 um) and unmyelinated.
Identifier: GO:0044299
Synonyms: C-fibre
Parent terms: is a axon
